Bacillus sp. YM-1: curated Gene Ontology annotations
Source: UniProt-GOA
Evidence codes: EXP inferred from experiment; IDA direct assay

D-alanine:2-oxoglutarate transaminase activity (molecular function, GO:0047810)
- dat (D-alanine aminotransferase): enables, EXP PMID:9538014; enables, IDA PMID:2914916

pyridoxal phosphate binding (molecular function, GO:0030170)
- dat: enables, IDA PMID:7626635

D-amino acid catabolic process (biological process, GO:0019478)
- dat: involved in, IDA PMID:9538014

obsolete D-amino acid biosynthetic process (biological process, GO:0046437)
- dat: involved in, IDA PMID:2914916
